autoimmune polyendocrine syndrome type 1
Danio rerio, Alliance of Genome Resources disease annotations

An autoimmune polyendocrine syndrome that is inherited in an autosomal recessive fashion, which is characterized by abnormal functioning of the immune system that causes auto-reactivity against endocrine organs.

Identifier: DOID:0050167
Synonyms: APS1; APS I; APS type 1; autoimmune polyendocrine syndrome type I, with or without reversible metaphyseal dysplasia; autoimmune polyendocrinopathy-candidiasis-ectodermal dystrophy; autoimmune polyendocrinopathy syndrome type 1
Parent terms: is a autoimmune polyendocrine syndrome
Evidence codes: IEA electronic annotation

Associated genes (5):
- aire (autoimmune regulator): implicated via orthology, IEA based on AIRE (Hsa), Aire (Mmu)
- gh1 (growth hormone 1): implicated via orthology, IEA based on GH1 (Hsa)
- ghrh (growth hormone releasing hormone): implicated via orthology, IEA based on GHRH (Hsa)
- smtla (somatolactin alpha): implicated via orthology, IEA based on GH1 (Hsa)
- smtlb (somatolactin beta): implicated via orthology, IEA based on GH1 (Hsa)
